Organism: Homo sapiens
Source: Enrichr library PFOCR Pathways 2023
Set type: genes read from a pathway figure of a published paper
Resource: https://pfocr.wikipathways.org/

Genes (9):
- MDM2 (MDM2 proto-oncogene)
- IRF1 (interferon regulatory factor 1)
- TLR9 (toll like receptor 9)
- SYK (spleen associated tyrosine kinase)
- MYD88 (MYD88 innate immune signal transduction adaptor)
- CARD9 (caspase recruitment domain family member 9)
- MTOR (mechanistic target of rapamycin kinase)
- TLR2 (toll like receptor 2)
- SOS1 (SOS Ras/Rac guanine nucleotide exchange factor 1)

Gene set: PMC5932189 F3
Study: PMC5932189
